# SOHLH1 (spermatogenesis and oogenesis specific basic helix-loop-helix 1)

Organism: Homo sapiens
Source: ChEA3 tissue library, colon
Content: genes co-expressed with the factor in samples of this tissue

Co-expressed genes (300):
AHSG, TMEM207, GPC3, TFEC, GSTA2, PRAMEF7, LGALS14, APOM, SMLR1, F7, RP3-407E4.2, AFP, OXT, FGG, GSTA7P, HSD17B14, GNRH2, TMPRSS6, SYCP2, TRIM71, TTR, CPN1, APOA1, VTN, AVP,
PHYHIPL, XAGE3, DNMT3L, NAALAD2, ITIH2, PRAMEF8, HAVCR1, CLDN1, UBE2V2P1, XAGE2, KARS1P2, APOH, CES1, SHLD2P1, C12orf56, RGN, PAGE4, SULT1E1, SLC7A7, RP11-78F17.3, MARCHF11, CYMP, PLA2G12B, PON3, RHEBP1,
SLC7A2, RHEBP2, BANF1P2, VN1R48P, CYP7A1, FGB, SPATA25, SCRN2, AC018641.7, F10, LINC01556, PRODH, SOAT2, GSTA8P, AP000647.3, MRPS31P1, RP11-219A15.1, AKR1C1, GABRA4, SLC22A9, VN1R51P, MYL3, RP11-520B13.8, LIPC, LGSN,
C3orf22, FAM106C, GSTA1, IGF2BP1, ARID3A, TMEM97, CH507-9B2.2, QPRT, DGAT2, RP5-991C6.2, AKR1C2, RP3-407E4.4, WDR72, ALB, CEP57, FAM217B, NSA2, AGT, NADK2, MRPL49P2, C2orf72, OIT3, SC5D, APOA2, PRSS35,
ABCC6P2, CLNS1A, AKR1D1, CTD-2218K11.3, EPO, RP11-589B3.7, MSMB, RBP4, DERA, SLC44A5, TUBA5P, LIN28B, CHRNA2, GLDC, SLCO2B1, F2, GLUD1, FLRT3, AC006133.7, KIAA1191, AJUBA, PECR, PTCHD3P3, AGXT2, RPS3,
FBXO17, SERPINF2, PHYH, RP11-578F21.10, RP1-152L7.5, ADGRG6, COL26A1, CHST13, PRTFDC1, PKDCC, OCA2, RP11-815D16.1, N4BP2, HNMT, ARL15, GYG2, CLCN5, CBY2, TMPRSS13, FTOP1, HPN, GID8, SKP2, AC024082.4, GPC5,
NEURL2, KNG1, FUOM, DPP4, CHST9, TPD52L1, HAAO, SLC25A36, F13B, DCDC2, ALG8, ERP27, APOC3, OR4E1, ZCCHC9, SPTSSB, DIO1, UNC93A, ANXA9, DUSP15, POU4F1, RARS2, RP3-366N23.4, FGFR3, LRP2,
SPATA20, HIC2, RMND1, SMTNL2, HSD3B1, AC000111.4, LETMD1, FOXRED2, DLX4, FBXO2, AL589743.1, SCGN, FOXA1, NODAL, RPS23, LACTB2, ALDH5A1, TMEM135, PVALEF, TMEM38B, RP11-676B18.2, AC024162.2, AIMP1, RPL23, LAMA1,
ABCB6, AC007325.2, RSL24D1P6, SMC1B, CHST3, ANKRD49, ATRN, DCPH1, DNAJC22, TM7SF2, CYCSP6, SMARCA1, PROS1, RP11-392E22.3, RP11-454L9.2, MAT1A, GRHL1, DUSP9, CUL5, PLAC1, RDX, RIIAD1, RPL39P40, PRTG, PNPO,
GRID1, POLR2C, CTB-167G5.7, NIPSNAP1, ANO6, ZFP1, KAT14, SERPINA10, UBL3, CTD-3057O21.1, PLEKHG4, SLC19A3, AIG1, EIF4EBP2, RPS25, TMEM126B, CYP2T1P, SMO, SPRR1B, RP11-472F14.4, GREB1L, RPL9P8, BBOX1, PPP6R3, TFAM,
AC079767.3, C7orf33, HOXC13, RP11-348H3.4, MAGEA1, POFUT1, USH1G, HAUS4, CYP2W1, SETD6P1, NLK, NTF4, CRYZ, COX7A2L, LPCAT2, CERS2, RPS7, RPL37, SPRR1A, MLN, WEE2, RHOT1P1, SLC2A14, RPRD1B, TRPC4AP,
FREM2, ADGRF2P, HSDL2, GRIK4, AC125232.1, TTLL2, MEST, SLC46A1, GULOP, ADAM23, CH507-254M2.6, ADGRF4, OAT, ACAD11, MRPL10, AZGP1P2, SERPIND1, CTNNBL1, OR7E130P, RP11-151G12.2, AC010492.2, SNX4, ELK2AP, HNRNPA3P2, BORCS7
